Organism: Macaca mulatta
Source: Gene Ontology annotations
Aspect: biological process
Evidence codes: IEA electronic annotation

Genes annotated directly: involved in, IEA (4):
ITGAV, RHOA, ITGB3, ABCA7

GO term: apolipoprotein A-I-mediated signaling pathway
The series of molecular signals initiated by apolipoprotein A-I binding to its receptor on the surface of a target cell, and ending with the regulation of a downstream cellular process, e.g. transcription.
Identifier: GO:0038027
Synonyms: apolipoprotein A-I-mediated signalling pathway
Parent terms: is a cell surface receptor signaling pathway
